Zfp26
Mus musculus, miEAA, miRTarBase mature

microRNAs (30):
- mmu-miR-1187
- mmu-miR-1199-5p
- mmu-miR-129-5p
- mmu-miR-133a-3p
- mmu-miR-133b-3p
- mmu-miR-1927
- mmu-miR-223-3p
- mmu-miR-298-5p
- mmu-miR-29a-3p
- mmu-miR-29b-3p
- mmu-miR-29c-3p
- mmu-miR-3064-5p
- mmu-miR-3085-3p
- mmu-miR-34b-5p
- mmu-miR-425-5p
- mmu-miR-466a-5p
- mmu-miR-466e-5p
- mmu-miR-466h-5p
- mmu-miR-466j
- mmu-miR-466m-5p
- mmu-miR-466n-5p
- mmu-miR-466p-5p
- mmu-miR-466q
- mmu-miR-489-3p
- mmu-miR-5113
- mmu-miR-5135
- mmu-miR-669m-5p
- mmu-miR-709
- mmu-miR-7a-5p
- mmu-miR-7b-5p
